Relations of Homo sapiens GMFG in MSigDB transcription factor motif sets, through Pathway Commons

GMFG has its expression controlled by ESRRA; ETS1; FOXF2; MAZ; MYB.